# GOBP_REGULATION_OF_RNA_SPLICING

Organism: Mus musculus
Source: MSigDB 2026.2.Mm, GO biological process

regulation of RNA splicing

Members (195):
Acin1, Aff2, Ahnak, Ahnak2, Akap17a, Akr1c6, Akt2, Angel2, Arb2a, Arglu1, Atxn7, Atxn7l3, Banp, Brdt, C1qbp, Ccar2, Ccnl1, Ccnl2, Cdk11b, Cdk12, Celf1, Celf2, Celf3, Celf4, Celf5,
Celf6, Clk1, Clk2, Clk3, Clk4, Clns1a, Dazap1, Ddx17, Ddx43, Ddx5, Dyrk1a, Eif1, Eif4a3, Eny2, Ern1, Esrp1, Esrp2, Exosc10, Fam120a, Fam50a, Fastk, Fmr1, Fus, Gm7324, Grsf1,
H1f2, H1f3, Habp4, Hmx2, Hnrnpa1, Hnrnpa2b1, Hnrnpf, Hnrnph1, Hnrnph2, Hnrnpk, Hnrnpl, Hnrnpll, Hnrnpu, Hspa1a, Hspa8, Ildr1, Ildr2, Jmjd6, Kat2a, Kat2b, Khdrbs1, Khdrbs2, Khdrbs3, Larp7, Lmntd2,
Magoh, Mbnl1, Mbnl2, Mbnl3, Mettl16, Mettl4, Myod1, Ncbp1, Nova1, Nova2, Npm1, Nsrp1, Nup98, Obi1, Pcbp4, Pik3r1, Polr2a, Pqbp1, Prdx6, Prdx6b, Prmt5, Prpf19, Prx, Ptbp1, Ptbp2,
Ptbp3, Puf60, Qki, Rbfox1, Rbfox2, Rbfox3, Rbm10, Rbm11, Rbm12, Rbm12b1, Rbm12b2, Rbm14, Rbm15, Rbm15b, Rbm20, Rbm22, Rbm24, Rbm25, Rbm38, Rbm39, Rbm4, Rbm42, Rbm47, Rbm4b, Rbm5,
Rbm7, Rbm8a, Rbmx, Rbmxl1, Rbpms, Rbpms2, Rest, Rnps1, Rps13, Rps6kb1, Rrp1b, Sap18, Sap30bp, Setx, Sf3b3, Sf3b5, Sfswap, Sgf29, Slc38a2, Slc39a5, Slirp, Smn1, Smu1, Snrnp70, Snw1,
Son, Srrm1, Srrm4, Srsf1, Srsf10, Srsf12, Srsf2, Srsf3, Srsf4, Srsf5, Srsf6, Srsf7, Srsf9, Supt20, Supt7l, Tada1, Tada2b, Tada3, Taf10, Taf12, Taf5l, Taf6l, Taf9, Thrap3, Thumpd2,
Tia1, Tial1, Tmbim6, Tra2a, Tra2b, Trrap, U2af2, Upf1, Upf3a, Upf3b, Usp22, Wdr77, Wtap, Ythdc1, Zbtb7a, Zc3h10, Zfp326, Zfp638, Zfp64, Zpr1

Exact source: GO:0043484
